cAMP biosynthetic process
Drosophila melanogaster, Gene Ontology annotations

The chemical reactions and pathways resulting in the formation of the nucleotide cAMP (cyclic AMP, adenosine 3',5'-cyclophosphate).

Identifier: GO:0006171
Synonyms: 3',5' cAMP biosynthesis; 3',5' cAMP biosynthetic process; 3',5'-cAMP biosynthesis; 3',5'-cAMP biosynthetic process; adenosine 3',5'-cyclophosphate biosynthesis; adenosine 3',5'-cyclophosphate biosynthetic process
Parent terms: is a purine ribonucleotide biosynthetic process; is a cyclic nucleotide biosynthetic process; is a cAMP metabolic process
Aspect: biological process
Evidence codes: IBA biological aspect of ancestor; IEA electronic annotation

Genes annotated directly: involved in, IEA; IBA (5):
- Ac3 (Adenylate cyclase 3)
- Ac76E (Adenylyl cyclase 76E)
- Ac78C (Adenylyl cyclase 78C)
- CG43373 (uncharacterized protein)
- rut (rutabaga)

Genes annotated directly: involved in, IBA (8):
- Ac13E (Adenylyl cyclase 13E)
- ACXA (Adenylyl cyclase X A)
- ACXB (Adenylyl cyclase X B)
- ACXC (Adenylyl cyclase X C)
- ACXD (Adenylyl cyclase X D)
- ACXE (Adenylyl cyclase X E)
- CG32301 (uncharacterized protein)
- CG32305 (uncharacterized protein)
